ZNF563 (zinc finger protein 563)
Homo sapiens, ChEA3 tissue library, breast

Content: genes co-expressed with the factor in samples of this tissue

Co-expressed genes (300):
SNIP1, OR6M3P, ZNF461, CASS4, AC073551.1, RP11-65E22.2, PEX26, CLNK, HRH4, ODCP, HMGB1P8, DDX25, SCN11A, AC005281.1, TMEM236, PDCD1, OR7A11P, ZNF487, XKR4, RP11-44D5.1, RP11-364B6.2, ZNF114, LRP2BP, RP5-1063M23.3, TAF1L,
WTAPP1, SENP8, USP17L2, HYKK, RSPH10B, MIR9-1HG, ZNF619, ZNF284, AMER3, CLCN3P1, SH2D6, RP11-223J6.1, PSMG4, CYP20A1, ZNF490, BTBD19, IDO2, SLC26A8, NANOG, DRAXIN, ZNF639, MGAT4C, ZNF470, OPRD1, KCTD16,
ZNF835, BEAN1, ZNF713, ZNF850, CABYR, DNAJC18, TNFRSF9, MOGAT3, KSR2, PRF1, MTCO1P25, ZNF600, MYLK4, CRPPA, ABRAXAS1, CIBAR1P2, CEP89, KLRK1, HINFP, AICDA, CCDC122, PYHIN1, CHRNB4, LRRTM4, DHX9P1,
CCNB3P1, SCN3B, FAM181B, ZNF225, DNAH2, ETF1P2, PRDM16, NAIF1, ZCCHC9, TMEM169, ACSL6, FBXO43, RP11-74M13.4, NAT16, ZNF347, THAP6, MTATP6P27, ZNF726, GALR1, CA5A, LRRC2, MEIOC, HELB, RNF125, AC025335.1,
SNX29P2, RP11-444E17.6, TMPRSS12, ZNF383, SPN, SAG, MORN3, CC2D2B, IZUMO1, MITD1, RP1-217P22.2, ZNF440, ZNF283, NMNAT1, USP17L23, KRT17P5, RP1-34L19.1, RP1-296G17.3, ZC3H12D, SLC51A, TPTE2P2, APOBEC3D, ZNF492, MPPED2, WHAMM,
LRMDA, LRRC37A9P, LRRC49, BEST3, SMIM31, GABRB3, RP11-1016B18.1, ZNF215, CD300LD, ZNF430, ERN2, TMPRSS11B, FAM153B, RP11-317B17.3, ASB18, PSPN, IGSF22, RP11-586D19.1, TMEM105, POU5F2, TMPRSS5, RPS6P20, CTD-2557P19.4, RP11-111M22.2, RP4-800O15.3,
RPL21P135, RIMS2, RP11-159F24.2, HMGN1P10, FRMPD1, GVQW1, CTB-134H23.3, LINC02898, IGLON5, TRIM68, LPO, RP11-15J23.1, RP1-130L23.1, ANKRD7, ZCCHC4, CACNG3, LRRC36, SYTL3, KICS2, OLA1P2, ZNF674, ZNF843, PACRGL, PCDHB1, KCTD19,
MAP3K15, SEC14L6, LYRM4, MYO5BP3, RP11-597A11.3, SNX18P12, MTCO2P7, ADGB, CYSLTR1, MCF2L2, NICN1, DDX50P1, ATP6V0A2, CASP16P, KNCN, C2orf92, RP11-702L6.1, FMO10P, DAND5, ARHGAP44, IL12B, SALL1P1, FAAP24, KRT42P, ZNF669,
NPAP1P4, ZBTB43, DNAJB8, RP11-453N3.1, TMEM266, HAUS3, PCBD2, CTD-2349B8.1, AC130709.1, RP11-17M15.2, TYW5, RAB44, MTO1, RP11-93B21.1, SLC9A7P1, CTNNA2, IL18RAP, OR4F14P, FGF22, KRT43P, ARL11, GJD4, CRTAM, KBTBD12, SWSAP1,
WFDC8, STMND1, TCF23, ASPA, CCDC38, FAM86C2P, ZNF826P, CHEK2P4, ZNF439, CYB5R5, RP11-763B22.3, LIN28AP1, ATP1A4, PRG2, NOS1, RP1-278E11.3, RP4-764D2.1, RP11-589C21.1, ONECUT3, UQCRHL, AC156455.2, ZNF554, COQ5, RPS6KA5, CATSPERG,
CCDC27, TRMT9B, OR1D4, RP11-632K20.6, ZSCAN25, CIMIP5, C2orf81, ZNF566, RPL36AP13, KCNJ14, CDK2AP2P3, PBX4, NOTO, OR7D2, ZNF716, COLGALT2, SLC24A4, CYMP, TOGARAM2, ATCAY, RP11-133L14.2, RP11-169E6.3, RPS26P30, OR52Y1P, TVP23C,
FCF1P9, CCL16, ZNF549, TMEM191C, PEBP1P3, DNAJC24, TERB2, RP11-1437A8.7, RP11-23E10.7, RP11-349A22.2, VRK3, PGAM1P1, SLC2A5, ZFR2, MPTX1, RP11-810F22.1, SLC25A6P6, TACR2, DPPA5, ADAM3A, ZNF611, ZNF329, BP-21201H5.1, NBPF2P, DEFB115
